Conventional dendritic cell 2-B (cDC2-B), Blood
Homo sapiens, CellMarker 2.0

Papers: Human Dendritic Cell Subsets, Ontogeny, and Impact on HIV Infection. Frontiers in immunology 2019 (PMID 31156637)
Tissue: Blood
Condition: normal

Marker genes (7):
- CD163 (CD163 molecule): review (PMID 31156637)
- CD1C (CD1c molecule): review (PMID 31156637)
- CD33 (CD33 molecule): review (PMID 31156637)
- CD36 (CD36 molecule (CD36 blood group)): review (PMID 31156637)
- HLA-DR: review (PMID 31156637)
- ITGAM (integrin subunit alpha M): review (PMID 31156637)
- ITGAX (integrin subunit alpha X): review (PMID 31156637)
